Organism: Homo sapiens
Source: Enrichr library lncHUB lncRNA Co-Expression
Set type: genes whose expression correlates most with the named gene across public RNA-seq samples
Resource: https://amp.pharm.mssm.edu/lnchub/

Genes (100):
GPA33, PIGR, PRR15L, MLEC, BAIAP2L2, CASP6, PRELID2, CDCA7, GUCY2C, CALML4, BNIP5, TMEM45B, CDX2, FUT3, TMEM150B, TSPAN8, BCL2L14, ANKRD40CL, HNF4A, EPCAM, MISP, ANKS4B, SLC12A2, XK, CDX1,
TNFRSF11A, BCL2L15, POF1B, MNX1, CAPN10, GSKIP, FERMT1, ATP2C2, GMDS, ACSL5, HEPH, EFNA2, BTNL3, IHH, MYO1A, TRIM15, PPARG, B3GNT3, OLFM4, CHST5, EPHB2, CLRN3, FUT4, TRABD2A, LGALS4,
PHGR1, DGAT1, MUC13, IL22RA1, ATP10B, TMEM238L, COX19, AXIN2, SLC67A2, CDH17, SMAGP, ANO9, LLGL2, ADAP1, CASP5, NR1I2, RNF186, TUBAL3, LRATD1, NOX1, ETHE1, PIP5K1B, RNF43, PLS1, FAR2,
C5orf52, PDSS1, PPP1R14D, EPS8L3, RUBCNL, GAL3ST2, GPR35, PKP2, ETS2, FUT5, TOR4A, FOXD2, CDC42EP5, VIL1, USH1C, ASCL2, MYO7B, SPIRE2, FAM3D, SLC26A6, PLEKHG6, TAMM41, NOXO1, TMEM54, SPMIP10

Gene list: LINC01648
